Organism: Homo sapiens
Source: TransmiR v3, ChIP-seq

Level 1: binding at a predicted promoter (467):
hsa-mir-4256, hsa-mir-378a, hsa-mir-3714, hsa-mir-181d, hsa-mir-6769a, hsa-mir-33b, hsa-mir-4420, hsa-mir-6124, hsa-mir-548al, hsa-mir-6750, hsa-mir-5693, hsa-mir-8057, hsa-mir-6808, hsa-mir-659, hsa-mir-378i, hsa-mir-548n, hsa-mir-626, hsa-mir-6872, hsa-mir-4690, hsa-mir-181a-2, hsa-mir-1284, hsa-mir-7978, hsa-mir-12121, hsa-mir-7113, hsa-mir-4521,
hsa-mir-4538, hsa-mir-10396b, hsa-mir-4515, hsa-mir-5191, hsa-mir-1301, hsa-mir-107, hsa-mir-4655, hsa-mir-1262, hsa-mir-11401, hsa-mir-4487, hsa-mir-4428, hsa-mir-4425, hsa-mir-4688, hsa-mir-1302-10, hsa-mir-132, hsa-mir-6871, hsa-mir-10401, hsa-mir-6715a, hsa-mir-92b, hsa-mir-4800, hsa-mir-6731, hsa-mir-4640, hsa-mir-4531, hsa-mir-4648, hsa-mir-6879,
hsa-mir-4477a, hsa-mir-6818, hsa-mir-600, hsa-mir-455, hsa-mir-6775, hsa-mir-1229, hsa-mir-12136, hsa-mir-4306, hsa-mir-4322, hsa-mir-6849, hsa-mir-511, hsa-mir-4659b, hsa-mir-8089, hsa-mir-4785, hsa-mir-6880, hsa-mir-759, hsa-mir-29b-2, hsa-mir-101-2, hsa-mir-27b, hsa-mir-483, hsa-mir-1825, hsa-mir-939, hsa-mir-3151, hsa-mir-6724-3, hsa-mir-4692,
hsa-mir-4477b, hsa-mir-1302-8, hsa-mir-1286, hsa-mir-4293, hsa-mir-12114, hsa-mir-1271, hsa-mir-301a, hsa-mir-603, hsa-mir-4665, hsa-mir-12135, hsa-mir-3973, hsa-mir-3649, hsa-mir-1469, hsa-mir-4633, hsa-let-7e, hsa-mir-6787, hsa-mir-1179, hsa-mir-200c, hsa-mir-6129, hsa-mir-26a-2, hsa-mir-4505, hsa-mir-3666, hsa-mir-6859-2, hsa-mir-636, hsa-mir-10392,
hsa-mir-99b, hsa-mir-379, hsa-mir-25, hsa-mir-23a, hsa-mir-6083, hsa-mir-579, hsa-mir-3978, hsa-mir-4794, hsa-mir-9902-2, hsa-mir-4513, hsa-mir-638, hsa-mir-935, hsa-mir-337, hsa-mir-4802, hsa-mir-548h-2, hsa-mir-6513, hsa-mir-153-1, hsa-mir-15a, hsa-mir-4464, hsa-mir-3661, hsa-mir-3198-1, hsa-mir-5703, hsa-mir-9-1, hsa-mir-6794, hsa-mir-5002,
hsa-mir-3935, hsa-mir-3613, hsa-mir-3139, hsa-mir-5680, hsa-mir-6823, hsa-mir-4796, hsa-mir-3124, hsa-mir-4767, hsa-mir-652, hsa-mir-5087, hsa-mir-4734, hsa-mir-299, hsa-mir-5692c-2, hsa-mir-665, hsa-mir-629, hsa-mir-548v, hsa-mir-6790, hsa-mir-9-3, hsa-mir-6773, hsa-mir-7-2, hsa-mir-24-2, hsa-mir-3677, hsa-mir-1183, hsa-mir-95, hsa-mir-4285,
hsa-mir-4526, hsa-mir-4492, hsa-mir-6829, hsa-mir-1843, hsa-mir-345, hsa-mir-6726, hsa-mir-18a, hsa-mir-141, hsa-mir-3679, hsa-mir-6777, hsa-mir-16-1, hsa-mir-3120, hsa-mir-4654, hsa-mir-4323, hsa-mir-151a, hsa-mir-3925, hsa-mir-323a, hsa-mir-4728, hsa-mir-3660, hsa-mir-4265, hsa-mir-1181, hsa-mir-615, hsa-mir-3177, hsa-mir-199b, hsa-mir-7161,
hsa-mir-4646, hsa-mir-10398, hsa-mir-642b, hsa-mir-218-1, hsa-mir-543, hsa-mir-4296, hsa-mir-758, hsa-mir-3145, hsa-mir-1537, hsa-mir-564, hsa-mir-3183, hsa-mir-4269, hsa-mir-3185, hsa-mir-495, hsa-mir-212, hsa-mir-21, hsa-mir-92a-1, hsa-mir-12128, hsa-mir-3135a, hsa-mir-380, hsa-mir-6753, hsa-mir-10522, hsa-mir-6516, hsa-mir-5581, hsa-mir-10400,
hsa-mir-4691, hsa-mir-486-1, hsa-mir-3975, hsa-mir-4795, hsa-mir-4480, hsa-mir-4287, hsa-mir-556, hsa-mir-3180-2, hsa-mir-6720, hsa-mir-23b, hsa-mir-5188, hsa-mir-488, hsa-mir-6090, hsa-mir-4764, hsa-mir-4664, hsa-mir-101-1, hsa-mir-6724-1, hsa-mir-6717, hsa-mir-1182, hsa-mir-1180, hsa-mir-568, hsa-mir-6784, hsa-mir-3132, hsa-mir-3190, hsa-mir-6080,
hsa-mir-29c, hsa-mir-96, hsa-mir-4514, hsa-mir-1197, hsa-mir-6883, hsa-mir-4668, hsa-mir-1243, hsa-mir-182, hsa-mir-3188, hsa-mir-454, hsa-mir-20a, hsa-mir-4422, hsa-mir-6764, hsa-mir-6724-4, hsa-mir-6825, hsa-mir-4537, hsa-mir-221, hsa-mir-1231, hsa-mir-548ar, hsa-mir-129-2, hsa-mir-5196, hsa-mir-12115, hsa-mir-9851, hsa-mir-10399, hsa-mir-4427,
hsa-mir-4751, hsa-mir-4793, hsa-mir-3085, hsa-mir-3198-2, hsa-mir-329-2, hsa-mir-4678, hsa-mir-4757, hsa-mir-4317, hsa-mir-196b, hsa-mir-138-1, hsa-mir-6749, hsa-mir-1289-1, hsa-mir-6716, hsa-mir-639, hsa-mir-139, hsa-mir-608, hsa-mir-193b, hsa-mir-6746, hsa-mir-9986, hsa-mir-8082, hsa-mir-4308, hsa-mir-632, hsa-mir-548o, hsa-mir-7109, hsa-mir-365a,
hsa-mir-130a, hsa-mir-940, hsa-mir-3605, hsa-mir-34a, hsa-mir-6132, hsa-mir-1226, hsa-mir-1260b, hsa-mir-12119, hsa-mir-4674, hsa-mir-4488, hsa-mir-563, hsa-mir-222, hsa-mir-4309, hsa-mir-1184-1, hsa-mir-3927, hsa-mir-5190, hsa-mir-1915, hsa-mir-6737, hsa-mir-3622a, hsa-mir-6721, hsa-mir-4672, hsa-mir-3134, hsa-mir-106b, hsa-mir-4489, hsa-mir-4710,
hsa-mir-330, hsa-mir-4310, hsa-mir-4726, hsa-mir-4736, hsa-mir-4698, hsa-mir-6853, hsa-mir-8063, hsa-mir-7976, hsa-mir-4758, hsa-mir-124-1, hsa-mir-185, hsa-mir-1302-3, hsa-mir-548s, hsa-mir-3919, hsa-mir-4442, hsa-mir-4737, hsa-mir-3648-1, hsa-mir-4632, hsa-mir-8085, hsa-mir-9-2, hsa-mir-5689, hsa-mir-346, hsa-mir-6718, hsa-mir-12124, hsa-mir-4742,
hsa-mir-10a, hsa-mir-4660, hsa-mir-12122, hsa-mir-4418, hsa-mir-5587, hsa-mir-642a, hsa-mir-494, hsa-mir-492, hsa-mir-4638, hsa-mir-7159, hsa-mir-3159, hsa-mir-559, hsa-mir-6769b, hsa-mir-6885, hsa-mir-616, hsa-mir-329-1, hsa-mir-548j, hsa-mir-3176, hsa-mir-4522, hsa-mir-6862-1, hsa-mir-6770-2, hsa-mir-3193, hsa-mir-3609, hsa-mir-4712, hsa-mir-4645,
hsa-mir-3162, hsa-mir-4507, hsa-mir-3941, hsa-mir-125a, hsa-mir-4430, hsa-mir-9898, hsa-mir-6529, hsa-mir-26b, hsa-mir-183, hsa-mir-12129, hsa-mir-3154, hsa-mir-6862-2, hsa-mir-7844, hsa-mir-4748, hsa-mir-548z, hsa-mir-6850, hsa-mir-3166, hsa-mir-7973-2, hsa-mir-4669, hsa-mir-4701, hsa-mir-621, hsa-mir-4755, hsa-mir-3928, hsa-mir-4486, hsa-mir-4761,
hsa-mir-1225, hsa-mir-27a, hsa-mir-124-3, hsa-mir-3671, hsa-mir-6888, hsa-mir-1193, hsa-mir-93, hsa-mir-3681, hsa-mir-4642, hsa-mir-9718, hsa-mir-4523, hsa-mir-6089-1, hsa-mir-3180-4, hsa-mir-17, hsa-mir-11399, hsa-mir-3196, hsa-mir-342, hsa-mir-6889, hsa-mir-3137, hsa-mir-24-1, hsa-mir-493, hsa-mir-6501, hsa-mir-877, hsa-mir-5684, hsa-mir-1-1,
hsa-mir-6754, hsa-mir-4439, hsa-mir-6081, hsa-mir-1302-7, hsa-mir-583, hsa-mir-411, hsa-mir-181b-2, hsa-mir-4804, hsa-mir-3610, hsa-mir-3199-1, hsa-mir-219a-1, hsa-mir-6738, hsa-mir-4530, hsa-mir-4766, hsa-mir-196a-2, hsa-mir-6863, hsa-mir-19a, hsa-mir-133a-2, hsa-mir-3180-3, hsa-mir-3675, hsa-mir-7846, hsa-mir-7162, hsa-mir-140, hsa-mir-181c, hsa-mir-4252,
hsa-mir-4493, hsa-mir-5698, hsa-mir-3150a, hsa-mir-5586, hsa-mir-6511a-2, hsa-mir-3619, hsa-mir-1302-11, hsa-mir-1288, hsa-mir-26a-1, hsa-mir-6724-2, hsa-mir-5787, hsa-mir-3178, hsa-mir-760, hsa-mir-146b, hsa-mir-6765, hsa-mir-1538, hsa-mir-3155a, hsa-mir-4746, hsa-mir-3688-2, hsa-mir-5696, hsa-mir-8086, hsa-mir-19b-1, hsa-mir-4724, hsa-mir-550a-2, hsa-mir-604,
hsa-mir-3678, hsa-mir-4539, hsa-mir-938, hsa-mir-1234, hsa-mir-210, hsa-mir-3202-1, hsa-mir-3180-5, hsa-mir-3908, hsa-mir-3180-1, hsa-mir-2278, hsa-mir-4999, hsa-mir-6793, hsa-mir-3654, hsa-mir-3943, hsa-mir-4437, hsa-mir-6842, hsa-mir-7856

Level 2: binding at a promoter supported by high-throughput data (352):
hsa-let-7a-1, hsa-let-7a-3, hsa-let-7b, hsa-let-7d, hsa-let-7f-1, hsa-let-7f-2, hsa-let-7g, hsa-let-7i, hsa-mir-103a-1, hsa-mir-103a-2, hsa-mir-10b, hsa-mir-1200, hsa-mir-1224, hsa-mir-1227, hsa-mir-1244-1, hsa-mir-1248, hsa-mir-1249, hsa-mir-1252, hsa-mir-1253, hsa-mir-1254-1, hsa-mir-1255a, hsa-mir-1255b-2, hsa-mir-1256, hsa-mir-1268b, hsa-mir-1277,
hsa-mir-1278, hsa-mir-128-1, hsa-mir-1285-1, hsa-mir-129-1, hsa-mir-1292, hsa-mir-1296, hsa-mir-1303, hsa-mir-1304, hsa-mir-1305, hsa-mir-1306, hsa-mir-1307, hsa-mir-1322, hsa-mir-1343, hsa-mir-143, hsa-mir-145, hsa-mir-146a, hsa-mir-149, hsa-mir-191, hsa-mir-1913, hsa-mir-1914, hsa-mir-196a-1, hsa-mir-198, hsa-mir-200a, hsa-mir-200b, hsa-mir-2110,
hsa-mir-22, hsa-mir-2276, hsa-mir-2277, hsa-mir-28, hsa-mir-2861, hsa-mir-2909, hsa-mir-3064, hsa-mir-30b, hsa-mir-30c-1, hsa-mir-30d, hsa-mir-30e, hsa-mir-3115, hsa-mir-3121, hsa-mir-3122, hsa-mir-3126, hsa-mir-3127, hsa-mir-3128, hsa-mir-3140, hsa-mir-3142, hsa-mir-3153, hsa-mir-3157, hsa-mir-3160-1, hsa-mir-3163, hsa-mir-3165, hsa-mir-3173,
hsa-mir-3174, hsa-mir-3181, hsa-mir-3189, hsa-mir-3192, hsa-mir-3199-2, hsa-mir-32, hsa-mir-3200, hsa-mir-320a, hsa-mir-324, hsa-mir-326, hsa-mir-339, hsa-mir-33a, hsa-mir-340, hsa-mir-3607, hsa-mir-3618, hsa-mir-3651, hsa-mir-3652, hsa-mir-3653, hsa-mir-3655, hsa-mir-3658, hsa-mir-3659, hsa-mir-3680-2, hsa-mir-3684, hsa-mir-3691, hsa-mir-3692,
hsa-mir-378d-2, hsa-mir-378g, hsa-mir-378j, hsa-mir-3909, hsa-mir-3910-2, hsa-mir-3912, hsa-mir-3917, hsa-mir-3939, hsa-mir-3940, hsa-mir-3942, hsa-mir-3944, hsa-mir-3960, hsa-mir-424, hsa-mir-425, hsa-mir-4258, hsa-mir-4263, hsa-mir-429, hsa-mir-4292, hsa-mir-4301, hsa-mir-4329, hsa-mir-4424, hsa-mir-4434, hsa-mir-4438, hsa-mir-4448, hsa-mir-4452,
hsa-mir-4453, hsa-mir-4458, hsa-mir-4459, hsa-mir-4467, hsa-mir-4470, hsa-mir-4479, hsa-mir-4496, hsa-mir-4498, hsa-mir-449a, hsa-mir-449b, hsa-mir-449c, hsa-mir-4503, hsa-mir-4504, hsa-mir-4506, hsa-mir-450a-1, hsa-mir-450a-2, hsa-mir-450b, hsa-mir-4511, hsa-mir-4512, hsa-mir-4517, hsa-mir-4518, hsa-mir-4519, hsa-mir-4634, hsa-mir-4639, hsa-mir-4641,
hsa-mir-4647, hsa-mir-4651, hsa-mir-4653, hsa-mir-4666a, hsa-mir-4673, hsa-mir-4677, hsa-mir-4680, hsa-mir-4685, hsa-mir-4706, hsa-mir-4709, hsa-mir-4720, hsa-mir-4721, hsa-mir-4727, hsa-mir-4729, hsa-mir-4730, hsa-mir-4731, hsa-mir-4733, hsa-mir-4745, hsa-mir-4747, hsa-mir-4749, hsa-mir-4750, hsa-mir-4753, hsa-mir-4762, hsa-mir-4763, hsa-mir-4769,
hsa-mir-4774, hsa-mir-4775, hsa-mir-4779, hsa-mir-4781, hsa-mir-4782, hsa-mir-4786, hsa-mir-4799, hsa-mir-4803, hsa-mir-491, hsa-mir-499a, hsa-mir-5000, hsa-mir-5001, hsa-mir-5003, hsa-mir-5008, hsa-mir-5009, hsa-mir-5010, hsa-mir-503, hsa-mir-504, hsa-mir-5047, hsa-mir-5088, hsa-mir-5090, hsa-mir-5094, hsa-mir-542, hsa-mir-548ac, hsa-mir-548am,
hsa-mir-548at, hsa-mir-548aw, hsa-mir-548c, hsa-mir-548d-1, hsa-mir-548e, hsa-mir-548h-3, hsa-mir-548k, hsa-mir-550a-1, hsa-mir-551b, hsa-mir-555, hsa-mir-5579, hsa-mir-5582, hsa-mir-5584, hsa-mir-5585, hsa-mir-5682, hsa-mir-5687, hsa-mir-569, hsa-mir-5690, hsa-mir-5697, hsa-mir-5702, hsa-mir-5706, hsa-mir-574, hsa-mir-577, hsa-mir-578, hsa-mir-580,
hsa-mir-581, hsa-mir-582, hsa-mir-586, hsa-mir-588, hsa-mir-590, hsa-mir-591, hsa-mir-605, hsa-mir-6079, hsa-mir-612, hsa-mir-6125, hsa-mir-613, hsa-mir-614, hsa-mir-617, hsa-mir-618, hsa-mir-625, hsa-mir-630, hsa-mir-634, hsa-mir-637, hsa-mir-640, hsa-mir-641, hsa-mir-647, hsa-mir-6505, hsa-mir-6508, hsa-mir-6509, hsa-mir-6511a-1,
hsa-mir-6511b-1, hsa-mir-6511b-2, hsa-mir-6512, hsa-mir-6514, hsa-mir-6515, hsa-mir-658, hsa-mir-661, hsa-mir-664b, hsa-mir-670, hsa-mir-671, hsa-mir-6719, hsa-mir-6728, hsa-mir-6733, hsa-mir-6734, hsa-mir-6735, hsa-mir-6740, hsa-mir-6741, hsa-mir-6751, hsa-mir-6755, hsa-mir-6759, hsa-mir-6761, hsa-mir-6762, hsa-mir-6766, hsa-mir-6767, hsa-mir-6770-1,
hsa-mir-6770-3, hsa-mir-6772, hsa-mir-6774, hsa-mir-6776, hsa-mir-6778, hsa-mir-6779, hsa-mir-6780a, hsa-mir-6786, hsa-mir-6789, hsa-mir-6791, hsa-mir-6796, hsa-mir-6797, hsa-mir-6798, hsa-mir-6799, hsa-mir-6801, hsa-mir-6802, hsa-mir-6803, hsa-mir-6804, hsa-mir-6806, hsa-mir-6807, hsa-mir-6810, hsa-mir-6812, hsa-mir-6814, hsa-mir-6816, hsa-mir-6819,
hsa-mir-6822, hsa-mir-6827, hsa-mir-6831, hsa-mir-6832, hsa-mir-6833, hsa-mir-6835, hsa-mir-6836, hsa-mir-6840, hsa-mir-6847, hsa-mir-6851, hsa-mir-6856, hsa-mir-6857, hsa-mir-6859-3, hsa-mir-6860, hsa-mir-6861, hsa-mir-6864, hsa-mir-6865, hsa-mir-6866, hsa-mir-6868, hsa-mir-6874, hsa-mir-6875, hsa-mir-6878, hsa-mir-6881, hsa-mir-6882, hsa-mir-6892,
hsa-mir-6894, hsa-mir-6895, hsa-mir-7-1, hsa-mir-7-3, hsa-mir-708, hsa-mir-7160, hsa-mir-761, hsa-mir-762, hsa-mir-766, hsa-mir-7704, hsa-mir-7705, hsa-mir-7706, hsa-mir-7847, hsa-mir-7855, hsa-mir-7974, hsa-mir-8066, hsa-mir-8072, hsa-mir-8077, hsa-mir-922, hsa-mir-933, hsa-mir-941-1, hsa-mir-941-2, hsa-mir-941-3, hsa-mir-941-4, hsa-mir-941-5,
hsa-mir-942, hsa-mir-98

Transcription factor: IKZF2 (IKAROS family zinc finger 2)
